Organism: Homo sapiens
Source: Gene Ontology annotations
Aspect: biological process
Evidence codes: IDA direct assay; IEA electronic annotation; IGI genetic interaction; IMP mutant phenotype; ISS sequence or structural similarity; NAS non-traceable author statement

Genes annotated directly (9):
- LILRB4 (leukocyte immunoglobulin like receptor B4): involved in, IDA PMID:18420485
- FOXP3 (forkhead box P3): involved in, IDA PMID:15466453; IMP PMID:23169781
- TNFRSF14 (TNF receptor superfamily member 14): involved in, NAS PMID:30984188
- HLA-F (major histocompatibility complex, class I, F): involved in, IDA PMID:24018270
- HFE (homeostatic iron regulator): involved in, IGI with HLA-A (has input UniProtKB:P13236; has input CCL5; has input TNFRSF1B; has input CXCL8; has input CCL3) PMID:24643698
- SMAD7 (SMAD family member 7): involved in, ISS (occurs in CD4-positive helper T cell; has input UniProtKB:Q62386); IEA
- SLAMF1 (signaling lymphocytic activation molecule family member 1): involved in, IEA
- BTLA (B and T lymphocyte associated): involved in, NAS PMID:30984188
- XCL1 (X-C motif chemokine ligand 1): involved in, IDA PMID:10887101

Complexes and other annotated entities (1):
- B-T lymphocyte attenuator, BTLA-TNFRSF14 complex: involved in, NAS PMID:30984188

Further genes annotated to more specific terms (4):
TBX21, IFNB1, IFNA2, ARG1

GO term: negative regulation of T cell cytokine production
Any process that stops, prevents, or reduces the frequency, rate, or extent of T cell cytokine production.
Identifier: GO:0002725
Synonyms: down regulation of T cell cytokine production; down-regulation of T cell cytokine production; downregulation of T cell cytokine production; negative regulation of T lymphocyte cytokine production; negative regulation of T-cell cytokine production; negative regulation of T-lymphocyte cytokine production
Parent terms: is a negative regulation of T cell mediated immunity; is a negative regulation of cytokine production involved in immune response; is a regulation of T cell cytokine production
Regulates: negatively regulates T cell cytokine production
Child terms with annotated genes: negative regulation of T-helper 2 cell cytokine production (4)
